microRNA set: phosphatidylinositol 3-kinase complex (GO:0005942)
Species: Mus musculus
Database: miEAA, GO Annotations indirect mature

microRNAs (71):
- mmu-miR-103-3p
- mmu-miR-105
- mmu-miR-1195
- mmu-miR-1198-5p
- mmu-miR-122-5p
- mmu-miR-124-3p
- mmu-miR-126a-3p
- mmu-miR-129-5p
- mmu-miR-150-5p
- mmu-miR-155-3p
- mmu-miR-155-5p
- mmu-miR-15a-5p
- mmu-miR-17-5p
- mmu-miR-1896
- mmu-miR-1946a
- mmu-miR-1971
- mmu-miR-1981-5p
- mmu-miR-19b-3p
- mmu-miR-1b-5p
- mmu-miR-208a-5p
- mmu-miR-212-5p
- mmu-miR-223-3p
- mmu-miR-26a-5p
- mmu-miR-290a-3p
- mmu-miR-292a-3p
- mmu-miR-297a-5p
- mmu-miR-297b-3p
- mmu-miR-301a-3p
- mmu-miR-301b-3p
- mmu-miR-3078-5p
- mmu-miR-3087-3p
- mmu-miR-3089-5p
- mmu-miR-3095-5p
- mmu-miR-3110-5p
- mmu-miR-324-3p
- mmu-miR-329-3p
- mmu-miR-340-5p
- mmu-miR-344f-3p
- mmu-miR-3470b
- mmu-miR-362-3p
- mmu-miR-376c-3p
- mmu-miR-381-3p
- mmu-miR-425-5p
- mmu-miR-466a-3p
- mmu-miR-466b-3p
- mmu-miR-466c-3p
- mmu-miR-466d-3p
- mmu-miR-466d-5p
- mmu-miR-466e-3p
- mmu-miR-466f-3p
- mmu-miR-466i-3p
- mmu-miR-466i-5p
- mmu-miR-466k
- mmu-miR-466l-3p
- mmu-miR-466l-5p
- mmu-miR-466m-3p
- mmu-miR-466o-3p
- mmu-miR-466p-3p
- mmu-miR-467a-5p
- mmu-miR-467f
- mmu-miR-467g
- mmu-miR-483-5p
- mmu-miR-5101
- mmu-miR-5125
- mmu-miR-5127
- mmu-miR-539-3p
- mmu-miR-669b-5p
- mmu-miR-669f-3p
- mmu-miR-873a-5p
- mmu-miR-878-5p
- mmu-miR-9-5p
